specification of axis polarity
Danio rerio, Gene Ontology annotations

The pattern specification process in which the polarity of a body or organ axis is established and maintained.

Identifier: GO:0065001
Parent terms: is a pattern specification process; part of axis specification
Child terms with annotated genes: specification of animal organ axis polarity (1)
Aspect: biological process
Evidence codes: IMP mutant phenotype

Genes annotated directly (1):
- cfap20 (cilia and flagella associated protein 20): involved in, IMP PMID:24574454

Further genes annotated to more specific terms (1):
- dand5 (DAN domain BMP antagonist family member 5)
